PMC2542903__F6
Homo sapiens, Harmonizome dataset PFOCR Pathway Figure Associations 2023

Proposed EphB2 signaling network (Pathway Figure Optical Character Recognition, )

Study: PMC2542903
Link: https://pfocr.wikipathways.org/figures/PMC2542903__F6.html
Set type: pathway

Genes (12):
- ABL2 (ABL proto-oncogene 2, non-receptor tyrosine kinase)
- CTTN (cortactin)
- CYFIP1 (cytoplasmic FMR1 interacting protein 1)
- DDR2 (discoidin domain receptor tyrosine kinase 2)
- DOCK4 (dedicator of cytokinesis 4)
- EPHB2 (EPH receptor B2)
- IRS2 (insulin receptor substrate 2)
- NEDD4 (NEDD4 E3 ubiquitin protein ligase)
- SHB (SH2 domain containing adaptor protein B)
- STAM (signal transducing adaptor molecule)
- UBB (ubiquitin B)
- USP15 (ubiquitin specific peptidase 15)
